Organism: Homo sapiens
Source: miEAA, GO Annotations indirect mature

microRNAs (948):
hsa-miR-320e hsa-miR-1262 hsa-miR-1271-3p hsa-miR-17-3p hsa-miR-31-5p hsa-miR-132-5p hsa-miR-100-5p hsa-miR-128-2-5p hsa-miR-4781-3p hsa-miR-4786-5p hsa-miR-6817-5p hsa-miR-4692 hsa-miR-4296 hsa-miR-524-5p hsa-miR-23a-3p hsa-miR-3937 hsa-miR-610 hsa-miR-4638-5p hsa-miR-4632-3p hsa-miR-6729-5p hsa-miR-6793-3p hsa-miR-4478 hsa-miR-15a-5p hsa-miR-215-3p hsa-miR-339-5p
hsa-miR-133a-3p hsa-miR-3135b hsa-miR-4698 hsa-miR-542-3p hsa-miR-4669 hsa-miR-6837-5p hsa-miR-432-5p hsa-miR-6819-3p hsa-miR-25-5p hsa-miR-1275 hsa-miR-29a-3p hsa-miR-606 hsa-miR-1909-3p hsa-miR-6857-3p hsa-miR-1252-3p hsa-miR-6774-5p hsa-miR-5692c hsa-miR-103a-2-5p hsa-miR-509-3-5p hsa-miR-520d-5p hsa-miR-2276-5p hsa-miR-3654 hsa-miR-6727-3p hsa-miR-548bb-3p hsa-miR-1260b
hsa-miR-4685-5p hsa-miR-411-3p hsa-miR-193a-3p hsa-miR-637 hsa-miR-4735-5p hsa-miR-30c-5p hsa-miR-363-5p hsa-miR-582-3p hsa-miR-1226-3p hsa-miR-6881-3p hsa-miR-4314 hsa-miR-3137 hsa-miR-1224-5p hsa-miR-526b-3p hsa-miR-367-5p hsa-miR-4486 hsa-miR-324-3p hsa-miR-122b-5p hsa-miR-4312 hsa-miR-650 hsa-miR-1248 hsa-miR-210-3p hsa-miR-5089-3p hsa-miR-4685-3p hsa-miR-6810-3p
hsa-miR-3652 hsa-miR-627-3p hsa-miR-5688 hsa-miR-4533 hsa-miR-6880-5p hsa-miR-1260a hsa-miR-516a-5p hsa-miR-28-5p hsa-miR-489-3p hsa-miR-137-3p hsa-miR-301a-3p hsa-miR-3202 hsa-miR-6808-5p hsa-miR-6804-5p hsa-miR-873-5p hsa-miR-520f-3p hsa-miR-4490 hsa-miR-6781-3p hsa-miR-3667-3p hsa-miR-374c-5p hsa-miR-3689c hsa-miR-4774-5p hsa-miR-4300 hsa-miR-654-5p hsa-miR-4745-5p
hsa-miR-504-5p hsa-miR-451a hsa-miR-510-3p hsa-miR-1295b-5p hsa-miR-3118 hsa-miR-4753-3p hsa-miR-4663 hsa-miR-548x-5p hsa-miR-4671-5p hsa-miR-3144-3p hsa-miR-4281 hsa-miR-766-5p hsa-miR-6792-5p hsa-miR-1229-3p hsa-miR-1914-3p hsa-miR-4691-3p hsa-miR-6748-3p hsa-miR-211-5p hsa-miR-548d-3p hsa-miR-92a-3p hsa-miR-2467-3p hsa-miR-562 hsa-miR-1234-3p hsa-miR-4786-3p hsa-miR-578
hsa-miR-1183 hsa-miR-4496 hsa-miR-548c-3p hsa-miR-4329 hsa-miR-192-3p hsa-miR-2278 hsa-miR-4437 hsa-miR-4505 hsa-miR-26b-3p hsa-miR-6787-5p hsa-miR-6501-5p hsa-miR-3200-5p hsa-miR-607 hsa-miR-4495 hsa-miR-2277-3p hsa-miR-5000-5p hsa-miR-3612 hsa-miR-4763-3p hsa-miR-30c-2-3p hsa-miR-126-3p hsa-miR-711 hsa-miR-3119 hsa-miR-920 hsa-miR-3943 hsa-miR-4525
hsa-miR-337-3p hsa-miR-7113-3p hsa-miR-598-3p hsa-miR-6829-3p hsa-miR-548s hsa-miR-136-5p hsa-miR-6884-5p hsa-miR-146a-5p hsa-miR-338-5p hsa-miR-98-5p hsa-miR-4759 hsa-miR-548ah-5p hsa-miR-6809-3p hsa-miR-6737-5p hsa-miR-651-3p hsa-miR-3120-5p hsa-miR-4322 hsa-miR-4309 hsa-miR-4279 hsa-miR-4682 hsa-miR-6737-3p hsa-miR-451b hsa-miR-3163 hsa-miR-329-3p hsa-miR-96-5p
hsa-miR-8082 hsa-miR-3663-3p hsa-miR-4722-3p hsa-miR-19a-3p hsa-miR-548h-3p hsa-miR-4308 hsa-miR-3605-5p hsa-miR-6875-5p hsa-miR-6807-5p hsa-miR-548az-5p hsa-miR-186-5p hsa-miR-4671-3p hsa-miR-1276 hsa-miR-4743-5p hsa-miR-6512-3p hsa-miR-6744-3p hsa-miR-15b-5p hsa-miR-195-5p hsa-miR-4659a-3p hsa-miR-6720-5p hsa-miR-6722-3p hsa-miR-4662a-5p hsa-miR-6872-3p hsa-miR-6893-3p hsa-miR-183-3p
hsa-miR-519b-3p hsa-miR-4645-5p hsa-miR-6833-3p hsa-miR-6883-5p hsa-miR-4769-3p hsa-miR-6812-3p hsa-miR-188-3p hsa-miR-367-3p hsa-miR-660-3p hsa-miR-4293 hsa-miR-5693 hsa-miR-4294 hsa-miR-30d-5p hsa-miR-1289 hsa-miR-4701-3p hsa-miR-106b-5p hsa-miR-6807-3p hsa-miR-221-3p hsa-miR-6806-5p hsa-miR-340-3p hsa-miR-4482-5p hsa-miR-744-3p hsa-miR-3189-5p hsa-miR-625-5p hsa-miR-7108-3p
hsa-miR-5006-5p hsa-miR-4684-3p hsa-miR-6769b-3p hsa-miR-380-3p hsa-miR-342-3p hsa-miR-378b hsa-miR-6894-3p hsa-miR-375-3p hsa-miR-455-3p hsa-miR-4473 hsa-miR-340-5p hsa-miR-7704 hsa-miR-181b-5p hsa-miR-7156-5p hsa-miR-4770 hsa-miR-342-5p hsa-miR-6867-5p hsa-miR-6499-3p hsa-miR-1272 hsa-miR-548p hsa-miR-4504 hsa-miR-1304-3p hsa-miR-892c-5p hsa-miR-1306-5p hsa-miR-29c-5p
hsa-miR-106a-5p hsa-miR-122-5p hsa-miR-7-5p hsa-miR-370-3p hsa-miR-124-3p hsa-miR-5088-3p hsa-miR-744-5p hsa-miR-1277-5p hsa-miR-6788-5p hsa-miR-193a-5p hsa-miR-208a-5p hsa-miR-6791-3p hsa-miR-4537 hsa-miR-603 hsa-miR-17-5p hsa-miR-550a-3-5p hsa-miR-7-2-3p hsa-miR-877-5p hsa-miR-454-5p hsa-miR-23b-5p hsa-miR-378f hsa-miR-6736-5p hsa-miR-6726-5p hsa-miR-4700-3p hsa-miR-7162-3p
hsa-miR-3152-3p hsa-miR-6891-5p hsa-miR-6876-5p hsa-miR-7152-3p hsa-miR-942-5p hsa-miR-1233-3p hsa-miR-939-3p hsa-miR-8485 hsa-miR-5591-5p hsa-miR-6799-5p hsa-miR-1185-5p hsa-miR-6730-5p hsa-miR-499a-5p hsa-miR-612 hsa-miR-6825-5p hsa-miR-1-3p hsa-miR-4639-3p hsa-miR-5572 hsa-miR-548aq-3p hsa-miR-202-5p hsa-miR-661 hsa-miR-646 hsa-miR-4716-5p hsa-miR-1247-3p hsa-miR-5787
hsa-miR-2682-3p hsa-miR-1228-3p hsa-miR-5001-3p hsa-miR-6742-3p hsa-miR-6842-5p hsa-miR-377-5p hsa-miR-20b-5p hsa-miR-4513 hsa-miR-92b-3p hsa-miR-216a-3p hsa-miR-6077 hsa-miR-5691 hsa-miR-4252 hsa-miR-378a-5p hsa-miR-301b-3p hsa-miR-122-3p hsa-miR-1470 hsa-miR-4477b hsa-miR-150-5p hsa-miR-3926 hsa-miR-6885-3p hsa-let-7b-5p hsa-miR-23a-5p hsa-miR-593-5p hsa-miR-4452
hsa-miR-4684-5p hsa-miR-548g-3p hsa-miR-4762-3p hsa-miR-128-1-5p hsa-miR-1207-5p hsa-miR-499b-5p hsa-miR-6859-3p hsa-miR-6752-5p hsa-miR-498-5p hsa-miR-4665-5p hsa-miR-550b-2-5p hsa-miR-431-5p hsa-miR-4755-3p hsa-miR-449b-3p hsa-miR-4668-5p hsa-miR-331-3p hsa-miR-4760-5p hsa-miR-30a-5p hsa-miR-4651 hsa-miR-545-5p hsa-miR-548ac hsa-miR-4251 hsa-miR-888-3p hsa-miR-4476 hsa-miR-382-5p
hsa-miR-548ah-3p hsa-miR-3671 hsa-miR-1255b-2-3p hsa-miR-6738-5p hsa-miR-6805-3p hsa-miR-125a-3p hsa-miR-6794-3p hsa-miR-146b-5p hsa-miR-548z hsa-miR-7161-3p hsa-miR-635 hsa-miR-6895-3p hsa-miR-1245b-3p hsa-miR-92a-2-5p hsa-miR-99b-5p hsa-miR-374b-5p hsa-miR-5011-3p hsa-miR-3184-5p hsa-miR-3915 hsa-miR-6511a-5p hsa-miR-1264 hsa-miR-516a-3p hsa-miR-335-5p hsa-miR-4282 hsa-miR-4506
hsa-miR-512-3p hsa-miR-4795-3p hsa-miR-149-5p hsa-miR-149-3p hsa-miR-3173-3p hsa-miR-6779-5p hsa-miR-548t-5p hsa-miR-193b-3p hsa-miR-128-3p hsa-miR-4701-5p hsa-miR-544b hsa-miR-508-5p hsa-miR-642a-5p hsa-miR-217-5p hsa-miR-7703 hsa-miR-4799-5p hsa-let-7e-5p hsa-miR-8062 hsa-miR-5698 hsa-miR-32-5p hsa-miR-1908-5p hsa-miR-3692-3p hsa-miR-548aj-5p hsa-miR-548av-3p hsa-miR-6832-5p
hsa-miR-6893-5p hsa-miR-27b-3p hsa-miR-7843-3p hsa-miR-493-5p hsa-miR-593-3p hsa-miR-5008-3p hsa-miR-18b-5p hsa-miR-4316 hsa-miR-6516-5p hsa-miR-6768-3p hsa-miR-4469 hsa-miR-4689 hsa-miR-197-3p hsa-miR-548ae-3p hsa-miR-6746-3p hsa-miR-26b-5p hsa-miR-208b-3p hsa-miR-455-5p hsa-miR-369-3p hsa-miR-7106-5p hsa-miR-1912-3p hsa-miR-5582-3p hsa-miR-383-5p hsa-miR-1468-3p hsa-miR-5680
hsa-miR-1243 hsa-miR-16-5p hsa-miR-208a-3p hsa-miR-378h hsa-miR-4507 hsa-miR-6835-5p hsa-miR-4468 hsa-miR-1296-3p hsa-miR-3156-5p hsa-miR-4736 hsa-let-7d-5p hsa-miR-1297 hsa-miR-6781-5p hsa-miR-3689d hsa-let-7i-5p hsa-miR-5681a hsa-miR-486-3p hsa-miR-4768-5p hsa-miR-8061 hsa-miR-4502 hsa-miR-924 hsa-miR-6878-3p hsa-miR-6750-3p hsa-miR-3189-3p hsa-miR-6796-5p
hsa-miR-1910-3p hsa-miR-3916 hsa-miR-6501-3p hsa-miR-6881-5p hsa-miR-126-5p hsa-miR-575 hsa-miR-548b-3p hsa-miR-3616-5p hsa-miR-378a-3p hsa-miR-887-5p hsa-miR-3156-3p hsa-miR-766-3p hsa-miR-4511 hsa-miR-573 hsa-miR-500a-5p hsa-miR-877-3p hsa-miR-1827 hsa-miR-663a hsa-miR-1225-3p hsa-miR-3938 hsa-miR-6859-5p hsa-miR-4472 hsa-miR-4712-3p hsa-miR-6840-3p hsa-miR-4749-5p
hsa-miR-4514 hsa-miR-1301-3p hsa-miR-129-5p hsa-miR-7157-3p hsa-let-7c-3p hsa-miR-4731-5p hsa-miR-485-5p hsa-miR-4795-5p hsa-miR-4659b-3p hsa-miR-629-3p hsa-miR-6803-5p hsa-miR-8083 hsa-miR-139-5p hsa-miR-664b-5p hsa-miR-378c hsa-miR-1200 hsa-miR-195-3p hsa-miR-4723-5p hsa-miR-23b-3p hsa-miR-7107-5p hsa-miR-548j-3p hsa-miR-3689a-3p hsa-miR-6855-3p hsa-miR-5189-5p hsa-miR-3929
hsa-miR-6849-3p hsa-miR-3141 hsa-miR-6864-3p hsa-miR-3689b-3p hsa-miR-1227-5p hsa-miR-6791-5p hsa-miR-484 hsa-miR-3679-5p hsa-miR-30e-5p hsa-miR-1178-3p hsa-miR-1343-5p hsa-miR-4732-5p hsa-miR-3187-5p hsa-miR-140-3p hsa-miR-3187-3p hsa-miR-4458 hsa-miR-6801-5p hsa-miR-548aw hsa-miR-4295 hsa-miR-6800-3p hsa-miR-6079 hsa-miR-935 hsa-miR-7111-5p hsa-miR-6727-5p hsa-miR-4664-5p
hsa-miR-6860 hsa-miR-6895-5p hsa-miR-4287 hsa-miR-181a-5p hsa-miR-190a-3p hsa-miR-379-3p hsa-miR-676-5p hsa-miR-3681-3p hsa-miR-1976 hsa-miR-6818-5p hsa-miR-3161 hsa-miR-99a-5p hsa-miR-3934-3p hsa-miR-19b-3p hsa-miR-7705 hsa-miR-548x-3p hsa-miR-6823-5p hsa-miR-185-5p hsa-miR-3944-5p hsa-miR-4480 hsa-miR-3927-5p hsa-miR-3159 hsa-miR-486-5p hsa-miR-6738-3p hsa-miR-3936
hsa-miR-6817-3p hsa-miR-8057 hsa-miR-182-3p hsa-miR-125b-1-3p hsa-miR-6819-5p hsa-miR-4762-5p hsa-miR-4261 hsa-miR-6086 hsa-miR-125a-5p hsa-miR-135b-3p hsa-miR-5580-3p hsa-miR-940 hsa-miR-561-3p hsa-miR-4524a-3p hsa-let-7g-3p hsa-miR-6514-5p hsa-miR-6773-5p hsa-miR-4796-5p hsa-miR-130b-3p hsa-miR-1294 hsa-miR-422a hsa-miR-3973 hsa-miR-4638-3p hsa-miR-4662a-3p hsa-miR-30b-3p
hsa-miR-4793-3p hsa-miR-6889-3p hsa-miR-4306 hsa-miR-4783-3p hsa-miR-202-3p hsa-miR-6865-3p hsa-miR-3064-5p hsa-miR-891b hsa-miR-642b-3p hsa-miR-27a-3p hsa-miR-2116-3p hsa-miR-5587-5p hsa-miR-24-3p hsa-miR-3609 hsa-miR-617 hsa-miR-3665 hsa-miR-181c-5p hsa-miR-214-5p hsa-miR-28-3p hsa-miR-6858-3p hsa-miR-7110-3p hsa-miR-6879-3p hsa-miR-103a-3p hsa-miR-6778-3p hsa-miR-6749-3p
hsa-miR-215-5p hsa-miR-548at-5p hsa-miR-4726-3p hsa-miR-4696 hsa-miR-101-3p hsa-miR-608 hsa-miR-4723-3p hsa-miR-4649-5p hsa-miR-3124-3p hsa-miR-875-3p hsa-miR-192-5p hsa-miR-6845-5p hsa-miR-4292 hsa-miR-6759-5p hsa-miR-3972 hsa-miR-497-5p hsa-miR-494-3p hsa-miR-320c hsa-miR-4778-3p hsa-miR-320a-3p hsa-miR-6889-5p hsa-miR-513b-3p hsa-miR-2117 hsa-miR-3646 hsa-let-7c-5p
hsa-miR-6838-5p hsa-miR-6870-5p hsa-miR-130b-5p hsa-miR-8063 hsa-miR-216b-3p hsa-miR-4284 hsa-miR-7850-5p hsa-miR-4720-3p hsa-miR-513a-5p hsa-miR-6134 hsa-miR-4429 hsa-miR-4535 hsa-miR-4735-3p hsa-miR-4763-5p hsa-miR-6513-5p hsa-miR-3918 hsa-miR-767-5p hsa-miR-6858-5p hsa-miR-302c-3p hsa-miR-3613-3p hsa-miR-1285-3p hsa-miR-7974 hsa-miR-6892-3p hsa-miR-4500 hsa-miR-93-3p
hsa-miR-3978 hsa-miR-6089 hsa-miR-3180-3p hsa-miR-4438 hsa-miR-526b-5p hsa-miR-20b-3p hsa-miR-509-5p hsa-miR-4776-5p hsa-miR-412-3p hsa-miR-4455 hsa-let-7f-5p hsa-miR-548e-5p hsa-miR-548n hsa-miR-4439 hsa-miR-574-5p hsa-miR-769-3p hsa-miR-450a-1-3p hsa-miR-613 hsa-miR-519d-3p hsa-miR-519a-3p hsa-miR-7-1-3p hsa-miR-363-3p hsa-miR-548am-3p hsa-miR-4804-3p hsa-miR-642b-5p
hsa-miR-1539 hsa-miR-3200-3p hsa-miR-3164 hsa-miR-421 hsa-miR-2681-5p hsa-miR-3175 hsa-miR-335-3p hsa-miR-22-3p hsa-miR-580-3p hsa-miR-505-3p hsa-miR-324-5p hsa-miR-4713-5p hsa-miR-3680-5p hsa-miR-504-3p hsa-miR-3122 hsa-miR-7153-5p hsa-miR-495-3p hsa-miR-4747-5p hsa-miR-558 hsa-miR-7152-5p hsa-miR-433-3p hsa-miR-6762-5p hsa-miR-382-3p hsa-miR-4667-3p hsa-miR-6747-3p
hsa-miR-4772-3p hsa-miR-5193 hsa-miR-6820-3p hsa-miR-656-3p hsa-miR-6827-3p hsa-miR-6734-3p hsa-miR-615-3p hsa-miR-655-3p hsa-miR-4757-5p hsa-miR-7110-5p hsa-miR-657 hsa-miR-3657 hsa-miR-378g hsa-miR-4677-3p hsa-miR-4708-5p hsa-miR-362-3p hsa-miR-3672 hsa-miR-4273 hsa-miR-3682-5p hsa-miR-5009-3p hsa-miR-5011-5p hsa-miR-936 hsa-miR-4430 hsa-miR-205-5p hsa-miR-3125
hsa-miR-6761-5p hsa-miR-6747-5p hsa-miR-4315 hsa-miR-6515-5p hsa-miR-4423-5p hsa-miR-3940-5p hsa-miR-3198 hsa-miR-3194-3p hsa-miR-4465 hsa-miR-424-5p hsa-miR-124-5p hsa-miR-1227-3p hsa-miR-377-3p hsa-miR-30c-1-3p hsa-miR-4740-3p hsa-miR-1914-5p hsa-miR-4687-3p hsa-miR-6088 hsa-miR-6777-5p hsa-miR-4481 hsa-miR-6877-3p hsa-miR-3170 hsa-miR-3183 hsa-miR-6827-5p hsa-miR-320d
hsa-miR-320b hsa-miR-6877-5p hsa-miR-18a-5p hsa-miR-3677-3p hsa-miR-548aj-3p hsa-miR-6855-5p hsa-miR-3180 hsa-miR-6851-5p hsa-miR-208b-5p hsa-miR-4524b-3p hsa-miR-143-5p hsa-miR-550a-5p hsa-miR-16-2-3p hsa-miR-3130-5p hsa-miR-532-5p hsa-miR-5004-5p hsa-miR-3126-5p hsa-miR-769-5p hsa-miR-4706 hsa-miR-330-5p hsa-miR-3620-3p hsa-miR-8081 hsa-miR-1238-5p hsa-miR-539-5p hsa-miR-296-5p
hsa-miR-5571-5p hsa-miR-6785-5p hsa-miR-4327 hsa-miR-5002-5p hsa-miR-6812-5p hsa-miR-6868-3p hsa-miR-627-5p hsa-miR-183-5p hsa-miR-32-3p hsa-miR-378i hsa-miR-4673 hsa-miR-4733-3p hsa-miR-599 hsa-miR-6831-3p hsa-miR-4751 hsa-miR-2115-5p hsa-miR-1224-3p hsa-miR-4435 hsa-miR-423-5p hsa-miR-670-3p hsa-miR-134-5p hsa-miR-6792-3p hsa-miR-181d-5p hsa-miR-5196-5p hsa-miR-326
hsa-miR-1202 hsa-miR-6873-5p hsa-miR-345-3p hsa-miR-144-3p hsa-miR-4728-5p hsa-miR-1305 hsa-miR-483-3p hsa-miR-937-5p hsa-miR-93-5p hsa-miR-548l hsa-miR-6729-3p hsa-miR-4773 hsa-miR-5010-5p hsa-miR-218-5p hsa-miR-6780a-5p hsa-miR-6821-3p hsa-miR-5197-5p hsa-miR-3666 hsa-miR-891a-3p hsa-miR-518f-3p hsa-miR-454-3p hsa-miR-518b hsa-miR-4303 hsa-miR-500a-3p hsa-miR-6730-3p
hsa-miR-1273h-5p hsa-miR-6757-5p hsa-miR-26a-5p hsa-miR-514a-5p hsa-miR-7845-5p hsa-miR-590-3p hsa-miR-3117-3p hsa-miR-1267 hsa-miR-6816-5p hsa-miR-7162-5p hsa-let-7g-5p hsa-miR-548g-5p hsa-miR-4691-5p hsa-miR-4758-5p hsa-miR-589-3p hsa-miR-4432 hsa-miR-3136-5p hsa-miR-1204 hsa-miR-583 hsa-miR-4474-5p hsa-miR-5194 hsa-miR-5692b hsa-miR-4265 hsa-miR-6870-3p hsa-miR-1237-3p
hsa-miR-670-5p hsa-miR-874-5p hsa-miR-6724-5p hsa-let-7a-2-3p hsa-miR-378e hsa-miR-3150a-3p hsa-miR-3148 hsa-miR-191-5p hsa-miR-4428 hsa-miR-130a-3p hsa-miR-6776-5p hsa-miR-532-3p hsa-miR-3194-5p hsa-miR-3713 hsa-miR-6504-5p hsa-miR-6745 hsa-miR-21-5p hsa-miR-8087 hsa-miR-6771-3p hsa-miR-7156-3p hsa-miR-6883-3p hsa-miR-4727-5p hsa-miR-20a-5p hsa-miR-7977 hsa-miR-3913-3p
hsa-let-7a-5p hsa-miR-222-3p hsa-miR-939-5p hsa-miR-652-3p hsa-miR-3662 hsa-miR-3169 hsa-miR-298 hsa-miR-588 hsa-miR-4324 hsa-miR-204-5p hsa-miR-4679 hsa-miR-143-3p hsa-miR-4707-3p hsa-miR-374a-5p hsa-miR-6751-5p hsa-miR-8055 hsa-miR-7154-3p hsa-miR-1236-3p hsa-miR-100-3p hsa-miR-1197 hsa-miR-3914 hsa-miR-642a-3p hsa-miR-338-3p hsa-miR-30b-5p hsa-miR-665
hsa-miR-133b hsa-miR-361-3p hsa-miR-4676-5p hsa-miR-3913-5p hsa-miR-6888-3p hsa-miR-7847-3p hsa-miR-203a-3p hsa-miR-7151-3p hsa-miR-5088-5p hsa-miR-6818-3p hsa-miR-4641 hsa-miR-378d hsa-miR-4418 hsa-miR-155-5p hsa-miR-25-3p hsa-miR-589-5p hsa-miR-6867-3p hsa-miR-6773-3p hsa-miR-1266-3p hsa-miR-206 hsa-miR-2276-3p hsa-miR-6763-5p hsa-miR-10a-5p hsa-miR-6873-3p hsa-miR-1257
hsa-miR-6845-3p hsa-miR-4775 hsa-miR-516b-3p hsa-miR-6790-3p hsa-miR-3196 hsa-miR-148b-3p hsa-miR-34a-5p hsa-miR-191-3p hsa-miR-5694 hsa-miR-544a hsa-miR-4257 hsa-miR-6752-3p hsa-miR-4447 hsa-miR-6801-3p hsa-miR-383-3p hsa-miR-6890-3p hsa-miR-541-3p hsa-miR-3151-5p hsa-miR-548f-5p hsa-miR-1228-5p hsa-miR-519c-3p hsa-miR-4534 hsa-miR-3192-3p

microRNA set: azurophil granule membrane (GO:0035577)
